# LRRTM3

Organism: Homo sapiens
Source: miEAA, NPInter mature

microRNAs (19):
hsa-miR-1291, hsa-miR-130a-3p, hsa-miR-130b-3p, hsa-miR-146b-3p, hsa-miR-195-3p, hsa-miR-2117, hsa-miR-301a-3p, hsa-miR-301b-3p, hsa-miR-3130-3p, hsa-miR-3163, hsa-miR-3171, hsa-miR-328-3p, hsa-miR-383-5p, hsa-miR-4272, hsa-miR-4295, hsa-miR-454-3p, hsa-miR-548u, hsa-miR-580-3p, hsa-miR-767-3p
